Organism: Arabidopsis thaliana
Source: Gene Ontology annotations
Aspect: molecular function
Evidence codes: IBA biological aspect of ancestor; IDA direct assay; IEA electronic annotation; TAS traceable author statement

Genes annotated directly (5):
- AVP1 (Inorganic H pyrophosphatase family protein): enables, IDA PMID:1311852; IDA PMID:20605924; IEA; IBA
- VHA-A2 (vacuolar proton ATPase A2): enables, IDA PMID:20133698
- VHA-A3 (vacuolar proton ATPase A3): enables, IDA PMID:20133698
- VHP2;2 (Inorganic H pyrophosphatase family protein): enables, IEA; IBA
- VP2 (vacuolar H+-pyrophosphatase 2): enables, IDA PMID:10806252; TAS PMID:11163790; IDA PMID:20605924; IEA; 1 more

GO term: diphosphate hydrolysis-driven proton transmembrane transporter activity
Catalysis of the reaction: diphosphate + H+(in) + H2O = 2 H+(out) + 2 phosphate.
Identifier: GO:0009678
Synonyms: PP(i) hydrolysis-driven proton transmembrane transporter activity; proton-translocating pyrophosphatase activity
Parent terms: is a proton transmembrane transporter activity; is a active monoatomic ion transmembrane transporter activity
